# U6 snRNA binding

Organism: Mus musculus
Source: Gene Ontology annotations
Aspect: molecular function
Evidence codes: IBA biological aspect of ancestor; IEA electronic annotation; IMP mutant phenotype; ISO sequence orthology; ISS sequence or structural similarity

Binding to a U6 small nuclear RNA (U6 snRNA).

Genes annotated directly (8):
- Ddx39b (DEAD box helicase 39b): enables, IEA; ISO
- Eif5a (eukaryotic translation initiation factor 5A): enables, ISO
- Larp7 (La ribonucleoprotein 7, transcriptional regulator): enables, IMP PMID:32017896; IEA; ISO
- Lsm4 (LSM4 homolog, U6 small nuclear RNA and mRNA degradation associated): enables, IBA
- Prpf4 (pre-mRNA processing factor 4): enables, IBA
- Rbm22 (RNA binding motif protein 22): enables, ISS; IBA; IEA; ISO
- Sart3 (squamous cell carcinoma antigen recognized by T cells 3): enables, ISS; IEA; ISO
- Tut1 (terminal uridylyl transferase 1, U6 snRNA-specific): enables, ISS; IEA; ISO

Genes annotated directly: enables, IEA (39):
Gm25289 Gm25279 Gm22249 Gm25179 Gm22116 Gm22106 Gm23429 Gm24459 Gm25806 Gm24407 Gm25270 Gm22720 Gm26425 Gm25177 Gm24635 Gm25284 Gm22985 Gm25176 Gm22479 Gm25135 Gm24265 Gm26478 Gm25995 Prpf8 Gm25899
Gm23214 Gm24695 Gm22005 Gm22717 Gm24594 Gm24256 Gm25104 Gm24141 Gm26254 Gm22956 Gm25102 Gm23459 Gm22122 Gm25131

Further genes annotated to more specific terms (2):
Mettl16, Lsm3

Identifier: GO:0017070
Parent terms: is a snRNA binding
Child terms with annotated genes: U6 snRNA 3'-end binding (2)
